Organism: Gallus gallus
Source: Gene Ontology annotations
Aspect: molecular function
Evidence codes: IEA electronic annotation

Genes annotated directly (2):
- DPEP2 (dipeptidase 2): enables, IEA
- TPP2 (tripeptidyl peptidase 2): enables, IEA

Further genes annotated to more specific terms (81):
A0A8V0Y8C6, A0A8V0Y8W1, A0A8V0YKJ6, A0A8V1AEI1, ACE, ACE2, ADAM10, ADAM17, AGBL1, AGBL2, AGBL3, AGBL5, AGTPBP1, ANPEP, BLMH, CNDP1, CNDP2, CPA1, CPA2, CPA5, CPA6, CPB1, CPB2, CPD, CPE,
CPM, CPN1, CPO, CPQ, CPXM1, CPXM2, CPZ, CTSA, CTSC, CTSH, CTSZ, DNPEP, DPEP1, DPP4, DPP7, DPP8, DPP9, ENPEP, ERAP1, ERMP1, FAP, FOLH1, JMJD7, KDM8, LAP3,
LNPEP, LOC424109, LTA4H, LVRN, MATCAP1, METAP1, METAP1D, METAP2, MINDY1, MINDY2, MMP16, NAALAD2, NPEPPS, PEPD, PLBD1, PM20D2, PRCP, PREP, RNPEP, RNPEPL1, SCPEP1, SCRN1, SCRN2, SCRN3, TPP1,
TRHDE, VASH1, VASH2, XPNPEP1, XPNPEP2, XPNPEP3

GO term: exopeptidase activity
Catalysis of the hydrolysis of a peptide bond not more than three residues from the N- or C-terminus of a polypeptide chain, in a reaction that requires a free N-terminal amino group, C-terminal carboxyl group or both.
Identifier: GO:0008238
Parent terms: is a peptidase activity
Child terms with annotated genes: aminopeptidase activity (27); carboxypeptidase activity (34); metalloexopeptidase activity (58); dipeptidyl-peptidase activity (7); peptidyl-dipeptidase activity (2); dipeptidase activity (15); cysteine-type exopeptidase activity (7); serine-type exopeptidase activity (6)
